Organism: Homo sapiens
Source: Blood transcription modules (Li and others, 2014)

Genes (10):
- ADRB2 (adrenoceptor beta 2)
- ITPR3 (inositol 1,4,5-trisphosphate receptor type 3)
- S1PR5 (sphingosine-1-phosphate receptor 5)
- PDE4D (phosphodiesterase 4D)
- XCL1 (X-C motif chemokine ligand 1)
- CCL5 (C-C motif chemokine ligand 5)
- GPR18 (G protein-coupled receptor 18)
- PTGER2 (prostaglandin E receptor 2)
- PTGDR (prostaglandin D2 receptor)
- F2R (coagulation factor II thrombin receptor)

Module: enriched in G-protein coupled receptors (M130)
